intestinal hypoperistalsis
Rattus norvegicus, Rat Genome Database, Mammalian Phenotype annotations

reduced intestinal movement characterized by waves of alternate circular contraction and relaxation of the muscular walls of the bowel that move bowel contents forward

Identifier: MP:0003290
Synonyms: hypanakinesia
Parent terms: is a abnormal intestinal peristalsis

Genes whose perturbation gives this phenotype (1):
- Kit (KIT proto-oncogene receptor tyrosine kinase): PMID:7542218
